Gene list: bulimia
Species: Homo sapiens
Database: Harmonizome dataset GeneRIF Biological Term Annotations
Description: An eating disorder that is characterized by a cycle of binge eating (BULIMIA or bingeing) followed by inappropriate acts (purging) to avert weight gain. Purging methods often include self-induced VOMITING, use of LAXATIVES or DIURETICS, excessive exercise, and FASTING. (Experimental Factor Ontology, EFO_0005204)
Set type: biological term
Association: gene-biological term associations from literature-supported statements describing functions of genes
Measurement: association by literature curation

Genes (21):
TPH1 CLOCK ADIPOQ CCK PPY HTR2A INS MC4R DPP4 GCG FTO GHRL DRD4 SLC6A4 NR3C1 LEP BDNF NAMPT HTR2C COMT NPY
